Disease: RELA fusion-positive ependymoma
Species: Homo sapiens
Database: Orphanet rare diseases and associated genes
Description: A rare ependymal tumor characterized by the presence of a RELA fusion gene. This supratentorial grade II or III ependymoma most often occurs in children and young adults. Histopathological features are variable, but a distinctive vascular pattern of branching capillaries or clear-cell change are common. Patients may present with focal neurological deficits, seizures, or features of raised intracranial pressure. Prognosis is worse than in other supratentorial ependymomas.
Identifier: ORPHA:530792
Parent terms: is a Ependymal tumor; is a Pediatric gliomas, glioneuronal tumours, and neuronal tumours

Associated genes (2):
- RELA (RELA proto-oncogene, NF-kB subunit): part of a fusion gene, PMID:28895660
- ZFTA (zinc finger translocation associated): part of a fusion gene, PMID:28895660
